# Complete atrioventricular canal

Organism: Homo sapiens
Source: Enrichr library Rare Diseases AutoRIF Gene Lists
Set type: genes associated with a disease
Resource: https://amp.pharm.mssm.edu/geneshot/

Genes (32):
- ACE (angiotensin I converting enzyme)
- ANG (angiogenin)
- ARC (activity regulated cytoskeleton associated protein)
- BAD (BCL2 associated agonist of cell death)
- BOLL (boule RNA binding protein)
- CHIA (chitinase acidic)
- COIL (coilin)
- CRELD1 (CRELD disulfide isomerase 1)
- CRP (C-reactive protein)
- ECD (ecdysoneless cell cycle regulator)
- EGF (epidermal growth factor)
- ERAS (ES cell expressed Ras)
- GALE (UDP-galactose-4-epimerase)
- GATA4 (GATA binding protein 4)
- HEY2 (hes related family bHLH transcription factor with YRPW motif 2)
- IDE (insulin degrading enzyme)
- IL10 (interleukin 10)
- IL6 (interleukin 6)
- MAL (mal, T cell differentiation protein (MAL blood group))
- MSN (moesin)
- MTHFR (methylenetetrahydrofolate reductase)
- PAH (phenylalanine hydroxylase)
- PTS (6-pyruvoyltetrahydropterin synthase)
- PVR (PVR cell adhesion molecule)
- REN (renin)
- RHO (rhodopsin)
- SH3BGR (SH3 domain binding glutamate rich protein)
- SOX7 (SRY-box transcription factor 7)
- SRI (sorcin)
- STS (steroid sulfatase)
- TF (transferrin)
- TTPA (alpha tocopherol transfer protein)
